Gene list: keratosis
Species: Homo sapiens
Database: Harmonizome dataset DISEASES Text-mining Gene-Disease Association Evidence Scores
Set type: disease
Association: gene-disease associations from automated text-mining of biomedical literature
Measurement: association by text-mining

Genes (421):
ATP2A2, KRT9, KRT16, AAGAB, DSP, KRT1, JUP, GJB2, CTSC, SLURP1, KRT10, PATE1, KRT6A, DSG1, A1BG, CLEC2A, KRT6B, LORICRIN, FLG, IVL, SSH1, GJB3, WSCD2, SART3, RHBDF2,
DNAH8, PCNA, PKP1, KRT17, MVK, KRT86, SPRR1B, LYPD2, GJB6, GJB4, MBTPS2, FGF7, KRT81, SERPINB7, KRT14, FGFR3, TP53, KRT4, ATP2C1, IL1A, KRT5, ASCL4, S100A7, KRT13, ARPC3,
TAT, KANK2, PMCH, PRPF18, TRIM71, LHX5, USB1, LGALS8, PRDM4, DNAH17, HID1, CD2BP2, DSC2, PWP1, GJA1, SAT1, PKP2, FGFR2, SLC17A9, OSTF1, ITGB3BP, DSG3, S100A7A, CDH1, MCM5,
MMP9, PCSK5, MAGED1, KRT24, KRT2, EGFR, IKBKG, MIB1, GNG12, HS3ST3B1, MMP2, KRTAP11-1, TNC, LYNX1, DSC1, TCHH, RSPO4, CDKN2A, HGF, EMILIN2, TRPV3, SEC14L1, DSC3, TGM1, MED10,
NIPAL4, MLANA, EREG, CTSD, TNF, FN1, KRT12, COL14A1, SOX14, COA8, CASP14, SHOC2, RBP2, COL6A5, MCM7, POMP, DEFB4A, PTEN, PIK3CA, CDSN, LGR6, CMKLR1, AQP5, ERBIN, CHST6,
FOXN1, MKI67, RECQL4, MYOM1, CDH19, ATP2C2, EVPL, DSG2, RSPO1, LIPH, EFS, SMNDC1, LPAR6, CD68, NCOA1, CTSL, KRT3, CRY1, PLA2G1B, MMP1, HELZ, GRHL2, DST, LAMA1, COL6A2,
CCL27, CSTA, COL6A3, GJC3, PPP1R10, NOP53, CHST11, CYGB, RBP1, VEZF1, HRAS, ACP3, TGFB1, CRABP2, SOSTDC1, SPTLC2, TGFA, CD4, GLYAT, PLAUR, ID1, WNT10A, ALPG, ALPP, SOS1,
ALPL, SERPINB4, PIK3R3, NPY5R, LAP3, TEP1, TNFRSF11B, SPRR3, TRPC1, NR2F6, CAMP, KIR2DL3, CD44, ICAM1, DSG4, MMP3, DEFB103A, SNRNP40, NEGR1, KRT8, KLK7, CDH3, CCND1, TGM5, CUL4B,
KIR2DL1, FABP9, GZMK, FGF2, KRT7, PLCG1, DEFB103B, S100A8, PRKCH, DPYS, ATP2A3, IL1B, CD79A, TGM3, CRLF1, PER1, LPIN2, MCM2, SKP1, PDCD4, IL6, MAP2K2, SMCP, PLG, BIRC5,
LGALS3, COL7A1, STAT3, TLR2, SPTLC1, NID2, CTSK, DNTT, RARG, CEACAM6, LGALS7B, SLPI, CXCL8, PDHA1, SLC4A11, NPY1R, TNFSF14, GALR2, CTSB, CCL3L1, AMER1, IL12RB2, AKT1, BLMH, UCN,
AMBP, FLNA, NIPA1, DCSTAMP, SERPINB3, ARAF, MT2A, UST, TGFB2, COL8A2, HSP90B1, ATP2B1, PDS5B, TACSTD2, BMP2, AANAT, TIMP1, FECH, ANPEP, GMNN, S100A1, PSMD10, COCH, GP6, ICAM2,
GP5, HIF1A, PRDX2, LGMN, HMBS, ADAM17, CTSG, SEPTIN9, PMEL, CST4, AREG, SPINK5, DSPP, SRSF2, UROS, MYC, TK1, TYR, IFNGR1, MICA, CALB2, GAPDH, LGALS4, HEXB, CTSS,
KLK5, ANXA1, PGK1, ANXA2, CD1B, TXNRD1, PTCH1, CELA1, SLC7A5, CCL20, CELA3B, PIK3R1, TAF8, S100A2, KLK8, KRT15, TGFBI, PROS1, PIN1, EBAG9, DDX19B, UBIAD1, BCL2, PTGS2, SLC1A5,
VSX1, PAOX, LCAT, S100A6, RET, TRPC3, RTEL1, DES, FADS2, DKK1, LUM, WNT7A, DISC1, GADD45A, PTGDR, RPE65, TMSB10, ALDH3A2, TP63, PTER, SHH, HTRA3, COL1A1, LY75, PGRMC1,
FOXD3, VCL, GRHL1, ACOT13, SPARC, CTSH, RNASE2, TCN1, COL1A2, VEGFA, CRHR1, OAT, GJA4, WRN, SMO, CLDN4, GZMB, B4GALNT2, TGFBR1, S100A4, SPHK1, CMA1, CCNE1, HSD11B2, NFATC1,
LAMC2, TLR4, LCK, MRI1, PTHLH, GHR, WFS1, P2RX7, STAT2, ST14, ACKR1, TNFSF11, SMPD1, EZR, LGALS1, TREM1, ALOX12, RAB27A, MIR21, CCL3, BGN, S100A9, EDN1, ENPEP, LCN2,
EDNRB, KITLG, MITF, RYR2, KLRK1, HSPA9, PTGER4, HBEGF, TLR8, CDKN1A, CPN1, SRY, NTRK1, LGR5, ADK, MIF, NR0B1, HBA1, CCL7, MMP8, ITGAL
